PMID15664838C18
Homo sapiens, Probes & Drugs

Targets (6):
- FAP (fibroblast activation protein alpha): biochemical pActivity 5.66
- DPP8 (dipeptidyl peptidase 8): inhibitor; biochemical pActivity 7.9
- DPP7 (dipeptidyl peptidase 7): biochemical pActivity 4.42
- PREP (prolyl endopeptidase): biochemical pActivity 5.0
- DPP4 (dipeptidyl peptidase 4): biochemical pActivity 6.0
- DPP9 (dipeptidyl peptidase 9): biochemical pActivity 6.31
